HNRNPA1 (Homo sapiens): relations recorded in curated interaction databases (part 2 of 2)

HNRNPA1 interacts with MRPS9 (IntAct/BioGRID) [PMID 25324306, 26186194, 28514442, 33961781]; MSI2 (BioGRID) [PMID 26344197]; MSN (BioGRID) [PMID 26344197]; MSX2 (BioGRID) [PMID 35356984]; MTDH (BioGRID) [PMID 22199357]; MTERF3 (IntAct/BioGRID) [PMID 26186194, 28514442, 33961781]; MTF1 (BioGRID) [PMID 28416769]; MX1 (BioGRID) [PMID 25324306]; MYC (BIND/BioGRID) [PMID 12808131, 29467282, 35013218, 36424410]; MYCN (BioGRID) [PMID 35013218]; MYEF2 (BioGRID) [PMID 34079125]; MYH9 (BioGRID) [PMID 25324306, 35831314]; MYL12A (IntAct/BioGRID) [PMID 15047060, 25324306]; MYL6 (IntAct) [PMID 15047060]; MYLK2 (IntAct/BioGRID) [PMID 31980649]; MYO6 (BioGRID) [PMID 35831314]; NAA40 (BioGRID) [PMID 33916271]; NAMPT (BioGRID) [PMID 25324306]; NAPA (IntAct) [PMID 28877994]; NAPG (IntAct) [PMID 28877994]; NBEAL1 (IntAct/BioGRID) [PMID 26496610]; NCBP1 (IntAct/BioGRID) [PMID 19262567, 22446626, 32960270, 35831314]; NCCRP1 (BioGRID) [PMID 25324306]; NCL (IntAct/BioGRID/HPRD) [PMID 15047060, 15848144, 25324306, 35831314]; NCOA5 (IntAct/BioGRID) [PMID 26496610, 34079125].
HNRNPA1 interacts with NDN (IntAct/BioGRID) [PMID 32529326]; NDUFAF8 (BioGRID) [PMID 28162770]; NEDD1 (BioGRID) [PMID 23443559]; NEDD4 (IntAct/BioGRID) [PMID 24981860]; NEDD8 (IntAct/BioGRID) [PMID 21145461]; NEK4 (IntAct/BioGRID) [PMID 25798074]; NFATC1 (BioGRID) [PMID 22446626]; NFATC2 (BioGRID) [PMID 22446626]; NFKBIA (BioGRID/HPRD) [PMID 11313474]; NFX1 (BioGRID) [PMID 31059266]; NGRN (IntAct/BioGRID) [PMID 25324306, 26186194, 28514442, 33961781]; NKRF (BioGRID) [PMID 22446626, 34079125]; NMRAL1 (BioGRID) [PMID 31796584]; NNT (BioGRID) [PMID 17643375]; NOLC1 (HPRD) [PMID 15848144]; NONO (IntAct/BioGRID/HPRD) [PMID 15848144, 22446626, 25324306, 34079125]; NOP2 (HPRD) [PMID 15848144]; NOP56 (BioGRID) [PMID 12777385]; NOS2 (BioGRID) [PMID 23438482]; NPM1 (IntAct/BioGRID/HPRD) [PMID 15047060, 15848144, 25349213]; NR0B2 (BioGRID) [PMID 21988832]; NR2C2 (BioGRID) [PMID 30463901]; NR3C1 (BIND/BioGRID) [PMID 15604093]; NR5A1 (IntAct) [PMID 24635384]; NSRP1 (BioGRID) [PMID 35831314].
HNRNPA1 interacts with NSUN5 (BioGRID) [PMID 25324306]; NTRK1 (BioGRID) [PMID 25921289]; NUDCD2 (BioGRID) [PMID 32665550]; NUDT21 (IntAct/BioGRID) [PMID 22446626, 34079125]; NUP205 (IntAct/BioGRID) [PMID 22446626]; NUPR1 (BioGRID) [PMID 32780723]; NXF1 (BioGRID) [PMID 25324306]; OBSL1 (BioGRID) [PMID 24711643]; OGT (BioGRID) [PMID 32994395]; OVOL2 (BioGRID) [PMID 35896951]; P4HB (BioGRID) [PMID 25324306]; PABPC1 (BioGRID) [PMID 17643375, 22446626, 22939629, 25324306, 35831314]; PABPC4 (BioGRID) [PMID 17643375, 26186194, 35831314]; PABPC5 (BioGRID) [PMID 33961781]; PABPN1 (BioGRID/HPRD) [PMID 12945950, 35831314]; PAIP2 (IntAct/BioGRID) [PMID 26186194, 28514442]; PAIP2B (IntAct/BioGRID) [PMID 26186194, 28514442, 33961781]; PAK4 (IntAct) [PMID 29100370]; PAN2 (BioGRID) [PMID 23398456]; PAPOLA (BioGRID) [PMID 26344197]; PARD6B (IntAct/BioGRID) [PMID 26496610]; PARP1 (HPRD) [PMID 15848144]; PCBP1 (BioGRID) [PMID 27684187]; PCBP2 (BioGRID) [PMID 25324306, 34079125]; PCDH7 (BioGRID) [PMID 36762613].
HNRNPA1 interacts with PCF11 (BioGRID) [PMID 34079125]; PDCD11 (BioGRID) [PMID 26186194]; PDCD4 (BioGRID) [PMID 25324306]; PDCL (IntAct/BioGRID) [PMID 30021884]; PDHA1 (IntAct/BioGRID) [PMID 29128334]; PER2 (BioGRID) [PMID 35122331]; PFN1 (BioGRID) [PMID 24981860, 25324306]; PGK1 (BioGRID) [PMID 25324306]; PGR (IntAct) [PMID 33846359]; PHB1 (IntAct/BioGRID) [PMID 15047060, 27025967]; PHB2 (BioGRID) [PMID 25324306, 26344197]; PHF3 (BioGRID) [PMID 34079125]; PHF5A (BioGRID) [PMID 22939629]; PHGDH (IntAct/BioGRID) [PMID 26344197, 28877994]; PHYHIP (IntAct/HPRD) [PMID 16169070]; PIAS1 (HPRD) [PMID 15848144]; PICALM (BioGRID) [PMID 25324306]; PIH1D1 (BioGRID) [PMID 28515276]; PINK1 (BioGRID) [PMID 31300519]; PKM (BioGRID) [PMID 25324306]; PKP1 (BioGRID) [PMID 25324306]; PLEC (BioGRID) [PMID 35831314]; PLEKHA4 (BioGRID) [PMID 31091453]; PLEKHA7 (IntAct) [PMID 28877994]; PLOD1 (IntAct/BioGRID) [PMID 25324306, 28514442, 33961781].
HNRNPA1 interacts with PLOD2 (BioGRID) [PMID 17643375]; PLOD3 (BioGRID) [PMID 17643375]; PLPBP (BioGRID) [PMID 26344197]; PNN (BioGRID) [PMID 22446626]; PNO1 (IntAct/BioGRID) [PMID 25324306, 30021884]; PNP (BioGRID) [PMID 25324306]; POF1B (BioGRID) [PMID 25324306]; POLDIP3 (BioGRID) [PMID 25324306, 34079125]; PPHLN1 (BioGRID) [PMID 34079125]; PPIA (BioGRID) [PMID 22446626, 25324306, 25678563]; PPIE (BioGRID) [PMID 27684187]; PPIL1 (IntAct/BioGRID) [PMID 22365833]; PPL (BioGRID) [PMID 25324306]; PPP1R26 (IntAct/BioGRID) [PMID 30021884]; PPP2R1A (BioGRID) [PMID 25324306]; PPP5C (BioGRID) [PMID 22939629]; PPT1 (BioGRID) [PMID 26217791]; PRC1 (BioGRID) [PMID 31586073]; PRDX1 (BioGRID) [PMID 25324306]; PRKCZ (BIND) [PMID 10383403]; PRKDC (BioGRID/HPRD) [PMID 14704337, 15848144]; PRKN (IntAct/BioGRID) [PMID 24244333, 25959826, 32929329, 35256949, 35509820]; PRMT1 (BioGRID/HPRD) [PMID 8288564, 8663146, 17264152, 17643375, 19101556, 25324306 and 2 more]; PRMT2 (BioGRID) [PMID 19101556]; PRMT3 (BioGRID) [PMID 19101556].
HNRNPA1 interacts with PRMT5 (BioGRID) [PMID 35831314]; PRMT8 (IntAct/BioGRID) [PMID 17643375, 26186194, 28514442, 33961781]; PRPF19 (BioGRID) [PMID 22446626, 25324306]; PRPF3 (BioGRID) [PMID 35831314]; PRPF31 (BioGRID) [PMID 25324306]; PRPF4 (BioGRID) [PMID 22446626]; PRPF40A (BioGRID) [PMID 34079125]; PRPF8 (BioGRID/HPRD) [PMID 15848144, 22446626, 28515276]; PRRC1 (BioGRID) [PMID 26344197]; PRRC2A (BIND/IntAct/BioGRID/HPRD) [PMID 14667819]; PRRC2B (BioGRID) [PMID 34079125]; PRSS3 (BioGRID) [PMID 25324306]; PSMA3 (BioGRID) [PMID 22079093, 30009671]; PSMB4 (BioGRID) [PMID 24720748]; PSMD1 (BioGRID) [PMID 35831314]; PSMD9 (IntAct/BioGRID) [PMID 24720748, 25009770, 31287951]; PSPC1 (BioGRID) [PMID 34079125]; PTBP1 (BioGRID) [PMID 22446626, 22863883, 22939629, 25324306, 26344197, 34079125]; PTBP2 (BioGRID) [PMID 34079125]; PTBP3 (IntAct) [PMID 22575643]; PTCD1 (IntAct/BioGRID) [PMID 22446626, 26186194, 28514442, 33961781]; PTCD3 (BioGRID) [PMID 22446626, 26186194]; PTEN (BioGRID) [PMID 31685992]; PTMA (BIND/BioGRID) [PMID 15861128, 24981860, 30719818]; PUF60 (BioGRID) [PMID 22446626, 34079125].
HNRNPA1 interacts with PURA (BioGRID) [PMID 17643375]; QARS1 (BioGRID) [PMID 22863883]; QKI (BioGRID) [PMID 34079125]; RAB1A (BioGRID) [PMID 26344197]; RACK1 (IntAct/BioGRID) [PMID 15047060, 25324306]; RAD50 (BioGRID) [PMID 22446626]; RALY (IntAct/BioGRID) [PMID 26186194, 26496610, 28514442, 34079125]; RAN (IntAct) [PMID 15047060]; RANBP9 (BioGRID) [PMID 34383978]; RARA (BioGRID) [PMID 25349213]; RAVER1 (BioGRID) [PMID 34079125]; RAVER2 (BioGRID) [PMID 34079125]; RBFOX2 (BioGRID) [PMID 34079125]; RBM10 (BioGRID) [PMID 34079125]; RBM12 (BioGRID) [PMID 22446626, 34079125]; RBM12B (IntAct/BioGRID) [PMID 26496610]; RBM14 (IntAct/BioGRID) [PMID 22446626, 26496610, 34079125, 35271311]; RBM15 (BioGRID) [PMID 34079125]; RBM15B (BioGRID) [PMID 34079125]; RBM20 (BioGRID) [PMID 34079125]; RBM22 (BioGRID) [PMID 34079125]; RBM26 (BioGRID) [PMID 22446626]; RBM27 (BioGRID) [PMID 34079125]; RBM3 (IntAct/BioGRID) [PMID 22939629, 26496610]; RBM33 (BioGRID) [PMID 34079125].
HNRNPA1 interacts with RBM39 (BioGRID) [PMID 17643375, 28302793, 35271311]; RBM42 (BioGRID) [PMID 35271311]; RBM45 (IntAct/BioGRID) [PMID 26979993]; RBM5 (BioGRID) [PMID 34079125]; RBM6 (IntAct/BioGRID) [PMID 26496610, 34079125]; RBM7 (BioGRID) [PMID 22446626, 34079125]; RBM8A (IntAct/DIP/BioGRID) [PMID 11546873, 23085716, 35271311]; RBMS1 (IntAct/BioGRID) [PMID 26186194, 28514442]; RBMX (IntAct/BioGRID) [PMID 17643375, 22446626, 26496610, 34079125, 35271311]; RC3H1 (BioGRID) [PMID 30209976]; RC3H2 (BioGRID) [PMID 30209976]; RCHY1 (BioGRID) [PMID 34091597]; RECQL4 (BioGRID) [PMID 29229926]; RIOK1 (BioGRID) [PMID 21081503]; RIPK3 (IntAct) [PMID 14743216]; RN7SK (BioGRID) [PMID 17611602]; RNASE1 (BioGRID) [PMID 33961781]; RNF113A (BioGRID) [PMID 35819319]; RNF14 (BioGRID) [PMID 17110431]; RNF2 (BioGRID) [PMID 24457600]; RNF31 (BioGRID) [PMID 27545878]; RNF4 (BioGRID) [PMID 29180619, 32521226]; RNF43 (BioGRID) [PMID 34702444]; RO60 (BioGRID) [PMID 35831314]; ROCK1 (BioGRID) [PMID 17643375].
HNRNPA1 interacts with RPA1 (BioGRID) [PMID 24332808]; RPA2 (BioGRID) [PMID 24332808]; RPA3 (BioGRID) [PMID 24332808]; RPAP1 (BioGRID) [PMID 17643375]; RPL11 (IntAct) [PMID 15047060]; RPL12 (IntAct) [PMID 26184334]; RPL18 (IntAct) [PMID 15047060]; RPL21 (IntAct/HPRD) [PMID 16169070]; RPL22 (IntAct) [PMID 15047060, 26184334]; RPL26 (BioGRID) [PMID 26186194]; RPL27A (BioGRID) [PMID 22863883]; RPL29 (IntAct) [PMID 26184334]; RPL38 (BioGRID) [PMID 22863883]; RPL7 (IntAct) [PMID 15047060]; RPL7A (IntAct) [PMID 15047060]; RPLP0 (IntAct/BioGRID) [PMID 15047060, 35831314]; RPLP1 (IntAct) [PMID 15047060]; RPLP2 (BioGRID) [PMID 22939629]; RPN1 (IntAct) [PMID 28877994]; RPRD1B (IntAct) [PMID 28877994]; RPS10 (IntAct) [PMID 15047060]; RPS12 (IntAct) [PMID 15047060]; RPS13 (IntAct) [PMID 15047060, 26184334]; RPS15 (IntAct/BioGRID) [PMID 26186194, 28514442]; RPS15A (IntAct/BioGRID) [PMID 28514442].
HNRNPA1 interacts with RPS18 (IntAct) [PMID 15047060, 26184334]; RPS19 (IntAct) [PMID 15047060]; RPS21 (BioGRID) [PMID 22939629]; RPS24 (IntAct) [PMID 15047060]; RPS27A (IntAct/BioGRID) [PMID 26186194, 28514442, 33961781]; RPS3 (IntAct/BioGRID) [PMID 22939629, 26184334, 28514442, 35831314]; RPS3A (IntAct/BioGRID) [PMID 15047060, 22939629, 26186194, 28514442, 35831314]; RPS4X (IntAct) [PMID 15047060, 26184334]; RPS5 (BioGRID) [PMID 22939629]; RPS6 (BioGRID) [PMID 22939629]; RPS6KA3 (IntAct/BioGRID) [PMID 31980649]; RPS6KB2 (BioGRID) [PMID 25324306]; RPS7 (IntAct/BioGRID) [PMID 15047060, 26186194]; RPS8 (IntAct/BioGRID) [PMID 15047060, 22939629, 26184334]; RPS9 (IntAct/BioGRID) [PMID 15047060, 35831314]; RPSA (IntAct/BioGRID) [PMID 15047060, 22939629, 28877994]; RPUSD3 (BioGRID) [PMID 26186194]; RRBP1 (IntAct) [PMID 28877994]; RRP1B (IntAct/BioGRID) [PMID 19710015, 26186194]; RSPRY1 (IntAct) [PMID 28877994]; RTCB (BioGRID) [PMID 25324306]; RTRAF (BioGRID) [PMID 25324306]; RUVBL2 (BioGRID) [PMID 35831314]; SAFB (IntAct/BioGRID/HPRD) [PMID 10212141, 22446626, 26496610, 28877994, 34079125]; SAFB2 (IntAct/BioGRID) [PMID 26496610, 34079125].
HNRNPA1 interacts with SAP25 (BioGRID) [PMID 16449650]; SCAF11 (BioGRID) [PMID 34079125]; SCAF4 (BioGRID) [PMID 34079125]; SCAF8 (BioGRID) [PMID 34079125]; SCAI (IntAct/BioGRID) [PMID 26496610]; SCARNA22 (BioGRID) [PMID 22751105]; SDC4 (IntAct) [PMID 28877994]; SDHA (IntAct/BioGRID) [PMID 29128334]; SEC13 (IntAct) [PMID 28877994]; SEC16A (IntAct/BioGRID) [PMID 26496610]; SEC23A (IntAct) [PMID 28877994]; SEC23B (IntAct) [PMID 28877994]; SEC24C (IntAct) [PMID 28877994]; SEC31A (BioGRID) [PMID 26344197]; SEH1L (IntAct) [PMID 28877994]; SEMA7A (IntAct) [PMID 28877994]; SEPHS1 (IntAct) [PMID 28877994]; SEPTIN2 (IntAct) [PMID 28877994]; SEPTIN6 (IntAct) [PMID 17229681]; SEPTIN7 (IntAct) [PMID 28877994]; SERBP1 (IntAct) [PMID 24205981]; SERPINH1 (IntAct) [PMID 28877994]; SET (IntAct) [PMID 28877994]; SETD1A (IntAct) [PMID 28877994]; SF1 (IntAct/BioGRID) [PMID 28877994, 34079125, 35831314].
HNRNPA1 interacts with SF3A1 (BioGRID) [PMID 35831314]; SF3A2 (IntAct/BioGRID) [PMID 17332742, 35831314]; SF3A3 (BioGRID) [PMID 35831314]; SF3B1 (HPRD) [PMID 15848144]; SF3B2 (BioGRID) [PMID 35831314]; SF3B3 (HPRD) [PMID 15848144]; SF3B4 (BioGRID) [PMID 35831314]; SF3B6 (BioGRID) [PMID 22939629]; SFPQ (IntAct/BioGRID/HPRD) [PMID 15848144, 20932480, 22446626, 26344197, 28877994, 34079125]; SGF29 (IntAct) [PMID 28877994]; SGTA (IntAct) [PMID 28877994]; SH3GL1 (IntAct) [PMID 28877994]; SH3KBP1 (IntAct) [PMID 28877994]; SHKBP1 (IntAct) [PMID 28877994]; SHLD2 (BioGRID) [PMID 25324306]; SIPA1L3 (IntAct) [PMID 28877994]; SLBP (IntAct) [PMID 28877994]; SLK (BioGRID) [PMID 35831314]; SLTM (BioGRID) [PMID 34079125]; SLU7 (BioGRID) [PMID 35831314]; SMN1 (IntAct/BioGRID) [PMID 19928837, 28877994]; SMN2 (IntAct/BioGRID) [PMID 19928837, 28877994]; SMS (BioGRID) [PMID 35831314]; SMTN (IntAct) [PMID 28877994]; SMURF1 (BioGRID) [PMID 23184937].
HNRNPA1 interacts with SNAI1 (BioGRID) [PMID 29331416]; SNCA (BioGRID) [PMID 36634849]; SNRNP200 (BioGRID/HPRD) [PMID 15848144, 22446626, 25849387, 35831314]; SNRNP40 (BioGRID) [PMID 37689310]; SNRNP70 (IntAct/BioGRID) [PMID 28877994, 29802200, 35831314]; SNRPA (BioGRID) [PMID 35271311, 35831314]; SNRPA1 (BioGRID/HPRD) [PMID 15848144, 35831314]; SNRPB (BioGRID) [PMID 35271311]; SNRPB2 (BioGRID) [PMID 35831314]; SNRPC (BioGRID) [PMID 35271311]; SNRPD1 (IntAct/BioGRID) [PMID 22446626]; SNRPD2 (IntAct/BioGRID) [PMID 22446626]; SNRPD3 (IntAct/BioGRID) [PMID 22446626, 34079125]; SNRPF (BioGRID) [PMID 35271311]; SNW1 (IntAct/BioGRID) [PMID 20467437, 28877994, 35831314]; SNX9 (IntAct) [PMID 28877994]; SORBS1 (IntAct) [PMID 28877994]; SORBS2 (IntAct) [PMID 28877994]; SPAG9 (BioGRID) [PMID 35831314]; SPDL1 (BioGRID) [PMID 30258100]; SPINT1 (IntAct) [PMID 28877994]; SPTAN1 (IntAct) [PMID 28877994]; SPTBN1 (IntAct) [PMID 28877994]; SQSTM1 (IntAct) [PMID 28877994]; SRA1 (BioGRID) [PMID 35831314].
HNRNPA1 interacts with SRC (IntAct/BioGRID) [PMID 28877994, 31980649]; SREK1 (BioGRID/HPRD) [PMID 14559993]; SRP72 (BioGRID) [PMID 17643375]; SRPK1 (IntAct/BioGRID) [PMID 23602568]; SRPK2 (BioGRID) [PMID 26167880]; SRRM2 (IntAct/BioGRID) [PMID 16159877, 22939629, 28877994]; SRRT (IntAct/BioGRID) [PMID 22446626, 28877994]; SRSF1 (IntAct/DIP/BioGRID/HPRD) [PMID 15848144, 22446626, 23085716, 26184334]; SRSF10 (BioGRID) [PMID 34079125, 34316707]; SRSF3 (BioGRID) [PMID 34079125]; SRSF4 (BioGRID) [PMID 22446626]; SRSF6 (BioGRID) [PMID 22446626]; SRSF7 (DIP/BioGRID) [PMID 15210956, 23085716]; SRSF9 (BioGRID) [PMID 34079125]; SSB (BioGRID) [PMID 25324306]; SSBP1 (BioGRID) [PMID 32877691]; SSR1 (IntAct) [PMID 28877994]; SSRP1 (IntAct/BioGRID) [PMID 15047060, 35271311]; STAU1 (BioGRID) [PMID 23125841, 30948266, 36232890]; STIP1 (BioGRID) [PMID 35831314]; STOML2 (IntAct) [PMID 28877994]; STON2 (IntAct) [PMID 28877994]; STRAP (BioGRID) [PMID 25324306, 35831314]; STRBP (IntAct/BioGRID) [PMID 26186194, 28514442, 34079125]; STUB1 (BioGRID) [PMID 34080184].
HNRNPA1 interacts with SUFU (HPRD) [PMID 14611647]; SUGP2 (IntAct/BioGRID) [PMID 22446626, 26496610, 34079125]; SUPV3L1 (IntAct/BioGRID) [PMID 26186194, 28514442]; SYNCRIP (IntAct/BioGRID) [PMID 17643375, 22446626, 22939629, 26496610, 34079125, 35831314]; SYTL2 (BioGRID) [PMID 17643375]; TAF1 (BIND) [PMID 12808131]; TAF15 (IntAct/BioGRID) [PMID 26496610, 29884807, 34079125]; TARDBP (BioGRID) [PMID 17643375, 20020773, 22446626, 34079125]; TASOR (BioGRID) [PMID 34079125]; TBK1 (BioGRID) [PMID 37506885]; TCOF1 (HPRD) [PMID 15848144]; TDRD3 (BioGRID) [PMID 34079125]; TFEC (IntAct/BioGRID) [PMID 21988832]; TFIP11 (BioGRID) [PMID 35831314]; THAP12 (IntAct/BioGRID) [PMID 26186194, 28514442, 33961781]; TIPARP (BioGRID) [PMID 35439318]; TMF1 (BIND) [PMID 16111636]; TMPO (BioGRID) [PMID 28902428]; TNF (BIND) [PMID 16111636]; TNIP2 (BioGRID) [PMID 27609421]; TNK1 (IntAct/BioGRID) [PMID 26496610]; TNPO1 (IntAct/DIP/BioGRID/HPRD) [PMID 9144189, 15047060, 17435768, 35271311]; TNPO2 (BioGRID) [PMID 34079125]; TOP1 (IntAct/BioGRID/HPRD) [PMID 15848144, 35271311]; TOP2A (HPRD) [PMID 15848144].
HNRNPA1 interacts with TOPORS (BioGRID) [PMID 17803295]; TP53 (BioGRID) [PMID 23443559, 25144556]; TP53BP1 (IntAct) [PMID 29656893]; TPI1 (BioGRID) [PMID 24981860]; TRA2B (IntAct/BioGRID) [PMID 22365833, 35831314]; TRAF6 (BioGRID) [PMID 28024152]; TRIM25 (IntAct/BioGRID) [PMID 22810585, 29117863]; TRIM31 (BioGRID) [PMID 34650049]; TRIM37 (BioGRID) [PMID 33194618]; TRIM50 (BioGRID) [PMID 28431233]; TRIM67 (BioGRID) [PMID 36215168]; TRUB2 (IntAct/BioGRID) [PMID 26186194, 28514442, 33961781]; TSC22D1 (IntAct) [PMID 34681573]; TSC22D4 (IntAct/BioGRID) [PMID 30021884]; TSG101 (BioGRID) [PMID 35579947]; TSHR (IntAct/BioGRID) [PMID 28298427]; TTF2 (IntAct/HPRD) [PMID 12927788]; TUBA1A (IntAct) [PMID 15047060, 27291054]; TUBA1B (BioGRID) [PMID 35831314]; TUBB (IntAct) [PMID 15047060]; TUBB3 (IntAct) [PMID 27291054]; TUBGCP3 (BioGRID) [PMID 23443559]; U2AF2 (BioGRID) [PMID 26641092, 34079125, 35831314]; UBB (IntAct) [PMID 15047060]; UBE2I (BioGRID) [PMID 26344197].
HNRNPA1 interacts with UBE2K (BioGRID) [PMID 26344197]; UBQLN1 (IntAct) [PMID 25616961]; UBQLN2 (IntAct/BioGRID) [PMID 25616961]; UBR1 (BioGRID) [PMID 17643375]; UBR2 (BioGRID) [PMID 17643375]; UFL1 (BioGRID) [PMID 32807901]; UPF1 (IntAct/BioGRID) [PMID 26186194, 28514442, 35271311]; UPF3A (IntAct) [PMID 11546873]; UPF3B (IntAct) [PMID 11546873]; USE1 (IntAct) [PMID 19369418]; USP5 (BioGRID) [PMID 33319070]; USP53 (BioGRID) [PMID 35654790]; VCAM1 (IntAct/BioGRID) [PMID 19738201, 22623428]; VCP (BioGRID) [PMID 23383273, 35562734, 36300783]; VDAC1 (IntAct) [PMID 15047060]; VDAC2 (IntAct) [PMID 15047060]; VDAC3 (IntAct) [PMID 15047060]; VHL (BioGRID) [PMID 21942715]; VIM (IntAct) [PMID 15047060]; VRK1 (BioGRID) [PMID 28927264]; VRK3 (BioGRID) [PMID 28927264]; WDR33 (BioGRID) [PMID 22446626, 34079125]; WDR5 (BioGRID) [PMID 33022573]; WDR77 (BioGRID) [PMID 28977470]; WDR82 (BioGRID) [PMID 22446626].
HNRNPA1 interacts with WWP1 (BioGRID) [PMID 35264565]; WWP2 (BioGRID) [PMID 31048545]; XAB2 (BioGRID) [PMID 22446626]; XIAP (BioGRID) [PMID 17287399, 25324306]; XPO1 (BioGRID) [PMID 26673895]; XRCC5 (BioGRID) [PMID 22446626]; XRCC6 (BioGRID) [PMID 22446626]; XRN1 (BIND/IntAct/BioGRID/HPRD) [PMID 15231747]; XRN2 (IntAct/BioGRID) [PMID 22446626, 34079125]; YAF2 (BioGRID) [PMID 27684187]; YAP1 (BioGRID) [PMID 27684187]; YARS2 (IntAct/BioGRID) [PMID 26186194, 28514442, 33961781]; YBX1 (IntAct/BioGRID) [PMID 15047060, 35831314]; YBX3 (BioGRID) [PMID 25324306]; YLPM1 (IntAct/BioGRID) [PMID 26496610, 34079125]; YTHDC1 (BioGRID) [PMID 26186194]; YTHDF2 (BioGRID) [PMID 17643375]; YWHAE (IntAct/BioGRID) [PMID 25324306, 26184334]; YWHAG (IntAct) [PMID 26184334]; YWHAQ (BioGRID) [PMID 15161933, 25324306]; YWHAZ (IntAct/BioGRID) [PMID 15161933, 25324306]; ZC3H13 (BioGRID) [PMID 34079125]; ZC3H18 (IntAct/BioGRID) [PMID 29298432]; ZC3H4 (BioGRID) [PMID 34079125]; ZC3HC1 (BioGRID) [PMID 22863883].
HNRNPA1 interacts with ZCCHC3 (BioGRID) [PMID 26186194, 33961781]; ZFP91 (BioGRID) [PMID 32754263]; ZFR (IntAct/BioGRID) [PMID 17643375, 22446626, 26186194, 28514442, 33961781, 34079125]; ZNF326 (IntAct/BioGRID) [PMID 22446626, 26496610, 34079125]; ZNF638 (IntAct/BioGRID) [PMID 26496610, 34079125]; ZRANB1 (BioGRID) [PMID 35944360]; ZWINT (IntAct/BioGRID) [PMID 26496610].
HNRNPA1 is in a complex with ACTA2 (CORUM) [PMID 12777385]; ACTG2 (CORUM) [PMID 12777385]; ALYREF (CORUM) [PMID 11991638]; AQR (CORUM) [PMID 11991638]; BRIX1 (CORUM) [PMID 12777385]; CACTIN (CORUM) [PMID 11991638]; CDC40 (CORUM) [PMID 11991638]; CDC5L (CORUM) [PMID 11991638]; CRNKL1 (CORUM) [PMID 11991638]; CWC15 (CORUM) [PMID 11991638]; CWC22 (CORUM) [PMID 11991638]; CWC27 (CORUM) [PMID 11991638]; DDX21 (CORUM) [PMID 12777385]; DDX23 (CORUM) [PMID 11991638]; DDX41 (CORUM) [PMID 11991638]; DDX5 (CORUM) [PMID 11991638]; DHX35 (CORUM) [PMID 11991638]; DHX38 (CORUM) [PMID 11991638]; DHX8 (CORUM) [PMID 11991638]; DHX9 (CORUM) [PMID 12777385]; EBNA1BP2 (CORUM) [PMID 12777385]; EEF1A1 (CORUM) [PMID 12777385]; EEF2 (CORUM) [PMID 12777385]; EFTUD2 (CORUM) [PMID 11991638]; EIF4A3 (CORUM) [PMID 11991638].
HNRNPA1 is in a complex with ESS2 (CORUM) [PMID 11991638]; FBL (CORUM) [PMID 12777385]; FRG1 (CORUM) [PMID 11991638]; GNL3 (CORUM) [PMID 12777385]; GPATCH1 (CORUM) [PMID 11991638]; H1-10 (CORUM) [PMID 12777385]; H1-3 (CORUM) [PMID 12777385]; H2BC14 (CORUM) [PMID 12777385]; HNRNPA2B1 (CORUM) [PMID 11991638]; HNRNPA3 (CORUM) [PMID 11991638]; HNRNPC (CORUM) [PMID 11991638]; HNRNPF (CORUM) [PMID 11991638]; HNRNPH1 (CORUM) [PMID 11991638]; HNRNPK (CORUM) [PMID 11991638]; HNRNPM (CORUM) [PMID 11991638, 12777385]; HNRNPR (CORUM) [PMID 11991638]; HNRNPU (CORUM) [PMID 11991638, 12777385]; IGF2BP1 (CORUM) [PMID 12777385]; ILF2 (CORUM) [PMID 12777385]; ILF3 (CORUM) [PMID 12777385]; ISY1 (CORUM) [PMID 11991638]; LSM2 (CORUM) [PMID 11991638]; LSM3 (CORUM) [PMID 11991638]; LUC7L2 (CORUM) [PMID 12777385]; LYAR (CORUM) [PMID 12777385].
HNRNPA1 is in a complex with MAGOH (CORUM) [PMID 11991638]; MTREX (CORUM) [PMID 11991638]; MYBBP1A (CORUM) [PMID 12777385]; NAP1L1 (CORUM) [PMID 12777385]; NCL (CORUM) [PMID 12777385]; NOLC1 (CORUM) [PMID 12777385]; NOP56 (CORUM) [PMID 12777385]; NOP58 (CORUM) [PMID 12777385]; NPM1 (CORUM) [PMID 12777385]; PABPC1 (CORUM) [PMID 11991638]; PLRG1 (CORUM) [PMID 11991638]; PNN (CORUM) [PMID 11991638]; PPIE (CORUM) [PMID 11991638]; PPIL1 (CORUM) [PMID 11991638]; PPIL3 (CORUM) [PMID 11991638]; PPWD1 (CORUM) [PMID 11991638]; PRP4K (CORUM) [PMID 11991638]; PRPF19 (CORUM) [PMID 11991638]; PRPF6 (CORUM) [PMID 11991638]; PRPF8 (CORUM) [PMID 11991638]; PWP1 (CORUM) [PMID 12777385]; RALY (CORUM) [PMID 11991638]; RBM22 (CORUM) [PMID 11991638]; RBM28 (CORUM) [PMID 12777385]; RBM8A (CORUM) [PMID 11991638].
HNRNPA1 is in a complex with RBMX (CORUM) [PMID 11991638]; RPL10 (CORUM) [PMID 12777385]; RPL10A (CORUM) [PMID 12777385]; RPL11 (CORUM) [PMID 12777385]; RPL12 (CORUM) [PMID 12777385]; RPL13 (CORUM) [PMID 12777385]; RPL13A (CORUM) [PMID 12777385]; RPL14 (CORUM) [PMID 12777385]; RPL15 (CORUM) [PMID 12777385]; RPL17 (CORUM) [PMID 12777385]; RPL18 (CORUM) [PMID 12777385]; RPL18A (CORUM) [PMID 12777385]; RPL19 (CORUM) [PMID 12777385]; RPL21 (CORUM) [PMID 12777385]; RPL22 (CORUM) [PMID 12777385]; RPL23 (CORUM) [PMID 12777385]; RPL23A (CORUM) [PMID 12777385]; RPL24 (CORUM) [PMID 12777385]; RPL26 (CORUM) [PMID 12777385]; RPL27 (CORUM) [PMID 12777385]; RPL27A (CORUM) [PMID 12777385]; RPL28 (CORUM) [PMID 12777385]; RPL29 (CORUM) [PMID 12777385]; RPL3 (CORUM) [PMID 12777385]; RPL30 (CORUM) [PMID 12777385].
HNRNPA1 is in a complex with RPL31 (CORUM) [PMID 12777385]; RPL32 (CORUM) [PMID 12777385]; RPL35 (CORUM) [PMID 12777385]; RPL35A (CORUM) [PMID 12777385]; RPL36 (CORUM) [PMID 12777385]; RPL36A (CORUM) [PMID 12777385]; RPL37A (CORUM) [PMID 12777385]; RPL39 (CORUM) [PMID 12777385]; RPL4 (CORUM) [PMID 12777385]; RPL5 (CORUM) [PMID 12777385]; RPL6 (CORUM) [PMID 12777385]; RPL7 (CORUM) [PMID 12777385]; RPL7A (CORUM) [PMID 12777385]; RPL8 (CORUM) [PMID 12777385]; RPL9 (CORUM) [PMID 12777385]; RPL9P7 (CORUM) [PMID 12777385]; RPL9P8 (CORUM) [PMID 12777385]; RPLP0 (CORUM) [PMID 12777385]; RPLP1 (CORUM) [PMID 12777385]; RPLP2 (CORUM) [PMID 12777385]; RPS11 (CORUM) [PMID 12777385]; RPS12 (CORUM) [PMID 12777385]; RPS13 (CORUM) [PMID 12777385]; RPS14 (CORUM) [PMID 12777385]; RPS15 (CORUM) [PMID 12777385].
HNRNPA1 is in a complex with RPS15A (CORUM) [PMID 12777385]; RPS16 (CORUM) [PMID 12777385]; RPS17 (CORUM) [PMID 12777385]; RPS18 (CORUM) [PMID 12777385]; RPS2 (CORUM) [PMID 12777385]; RPS23 (CORUM) [PMID 12777385]; RPS24 (CORUM) [PMID 12777385]; RPS29 (CORUM) [PMID 12777385]; RPS3A (CORUM) [PMID 12777385]; RPS6 (CORUM) [PMID 12777385]; RPS7 (CORUM) [PMID 12777385]; RPS8 (CORUM) [PMID 12777385]; RPS9 (CORUM) [PMID 12777385]; RSL1D1 (CORUM) [PMID 12777385]; SART1 (CORUM) [PMID 11991638]; SCYL2 (CORUM) [PMID 12777385]; SF3A1 (CORUM) [PMID 11991638]; SF3A2 (CORUM) [PMID 11991638]; SF3A3 (CORUM) [PMID 11991638]; SF3B1 (CORUM) [PMID 11991638]; SF3B2 (CORUM) [PMID 11991638]; SF3B3 (CORUM) [PMID 11991638]; SLC25A5 (CORUM) [PMID 12777385]; SLU7 (CORUM) [PMID 11991638]; SNRNP200 (CORUM) [PMID 11991638].
HNRNPA1 is in a complex with SNRNP40 (CORUM) [PMID 11991638]; SNRPA1 (CORUM) [PMID 11991638]; SNRPB (CORUM) [PMID 11991638]; SNRPB2 (CORUM) [PMID 11991638]; SNRPD1 (CORUM) [PMID 11991638]; SNRPD2 (CORUM) [PMID 11991638]; SNRPD3 (CORUM) [PMID 11991638]; SNRPE (CORUM) [PMID 11991638]; SNRPF (CORUM) [PMID 11991638]; SNRPG (CORUM) [PMID 11991638]; SNU13 (CORUM) [PMID 12777385]; SNW1 (CORUM) [PMID 11991638]; SRP14 (CORUM) [PMID 12777385]; SRPK1 (CORUM) [PMID 12777385]; SRRM1 (CORUM) [PMID 11991638]; SRRM2 (CORUM) [PMID 11991638]; SRSF1 (CORUM) [PMID 11991638]; SYF2 (CORUM) [PMID 11991638]; SYNCRIP (CORUM) [PMID 11991638]; TCOF1 (CORUM) [PMID 12777385]; TFIP11 (CORUM) [PMID 11991638]; TOP1 (CORUM) [PMID 12777385]; TUBA1A (CORUM) [PMID 12777385]; TUBB1 (CORUM) [PMID 12777385]; TUFM (CORUM) [PMID 12777385].
HNRNPA1 is in a complex with U2AF1 (CORUM) [PMID 11991638, 12777385]; U2AF2 (CORUM) [PMID 12777385]; WDR83 (CORUM) [PMID 11991638]; XAB2 (CORUM) [PMID 11991638]; YBX1 (CORUM) [PMID 12777385]; ZCCHC8 (CORUM) [PMID 11991638].